Organism: Homo sapiens
Source: miEAA, miRPathDB Reactome mature

microRNAs (2):
- hsa-miR-16-5p
- hsa-miR-34a-5p

microRNA set: WNT5A-dependent internalization of FZD2 FZD5 and ROR2
